# T-cell acute lymphoblastic leukemia

Organism: Drosophila melanogaster
Source: Alliance of Genome Resources disease annotations
Evidence codes: IEA electronic annotation

An acute lymphoblastic leukemia that is characterized by too many T-cell lymphoblasts found in the bone marrow and blood.

Associated genes (11):
- ARY (Aldo-keto reductase on Y): implicated via orthology, IEA based on AKR1C3 (Hsa)
- CG10863 (uncharacterized protein): implicated via orthology, IEA based on AKR1C3 (Hsa)
- CG9436 (uncharacterized protein): implicated via orthology, IEA based on AKR1C3 (Hsa)
- HLH3B (Helix loop helix protein 3B): implicated via orthology, IEA based on LYL1 (Hsa)
- hop (hopscotch): implicated via orthology, IEA based on JAK1 (Hsa), JAK3 (Hsa)
- nbs (nbs): implicated via orthology, IEA based on Nbn (Mmu)
- Nup98-96 (Nucleoporin 98-96kD): implicated via orthology, IEA based on NUP98 (Hsa)
- Pvr (PDGF- and VEGF-receptor related): implicated via orthology, IEA based on PDGFRA (Hsa)
- RpL10 (Ribosomal protein L10): implicated via orthology, IEA based on RPL10 (Sce)
- RpL11 (Ribosomal protein L11): implicated via orthology, IEA based on RPL11 (Hsa)
- RpL5 (Ribosomal protein L5): implicated via orthology, IEA based on RPL5 (Hsa)

Further genes annotated to more specific terms (7):
Cont, zfh1, p53, FoxP, Myb, C15, N

Identifier: DOID:5603
Synonyms: acute T-cell leukemia; acute T-cell leukemias; acute T-lymphocytic leukemia; acute T-lymphocytic leukemias; Early T cell progenitor acute lymphoblastic leukemia; MYB-RELATED CONDITION
Parent terms: is a T-cell non-Hodgkin lymphoma; is a acute lymphoblastic leukemia
Child terms with annotated genes: adult T-cell leukemia/lymphoma (7); T-cell prolymphocytic leukemia (1); T-cell adult acute lymphocytic leukemia (2)
